retinitis pigmentosa 100
Homo sapiens, Rat Genome Database disease ontology annotations

A retinitis pigmentosa characterized by the onset of night blindness in childhood or young adulthood, followed by progressive visual field constriction and that has material basis in compound heterozygous mutation in the TBC1D32 gene on chromosome 6q22.

Identifier: DOID:0061298
Synonyms: RP100; TBC1D32-RELATED DISORDER
Parent terms: is a autosomal recessive disease; is a retinitis pigmentosa
Evidence codes: IAGP association of genotype and phenotype

Genes annotated directly (1):
- TBC1D32 (TBC1 domain family member 32): IAGP from ClinVar; IAGP from OMIM; IAGP from ClinVar PMID:28492532
